# ZBTB46 (zinc finger and BTB domain containing 46)

Organism: Homo sapiens
Source: ChEA3 tissue library, prostate
Content: genes co-expressed with the factor in samples of this tissue

Co-expressed genes (300):
VIPR2 RP11-1223D19.2 C20orf204 H3-7 PSPC1P1 LILRB3 RP11-248C1.3 MED28P7 CARHSP1 RP11-458D21.5 NCOR1P1 HAND2 C3orf85 SULT1A3 FGF10 Z97634.3 RP11-834C11.7 ACSM5 SASH3 RP11-343C2.9 AGAP13P C6orf47 AC000095.12 PDZK1P1 H3P4
PDPR AP000347.4 RP3-465N24.5 TRIOBP ZFP92 LGALS9 AAMDC RPL23AP52 RNY4P13 RP11-15H20.8 ST6GALNAC6 ENPP7P2 TBC1D26 DOC2B SRP54-AS1 RP1-37E16.12 RP11-84A14.6 DASS-23B5.1 TCP10L IDSP1 CFAP410 NOL12 CTD-2207L17.1 AF011889.5 AC016582.2
CEP164P1 AC005779.2 RP11-529H20.3 CCL27 RP11-848G14.2 TINCR RP11-402G3.3 RP11-403I13.9 GS1-600G8.4 VPS11 OR5AH1P GCSHP3 AC007875.2 GBGT1 ARSL OR52V1P RP3-370M22.8 IDI2 PFN1P6 RP11-403I13.4 CADM3 RNASE4 CYP4F24P FER1L5 ZC3H10
RNF186 CH17-385C13.2 UPK1A RASA4B TBC1D2B AC009120.3 ARSLP1 HSFY2 AC073135.8 CICP6 ABHD16A SLC45A4 CSPG4P5 AC010642.2 TMEM191B ALPP IGKJ1 IGKJ2 WFIKKN2 MISFA RP11-303G3.6 SIGLEC6 RP4-614O4.11 AC090774.2 OR7E101P
ZBTB32 RP11-844P9.2 ABCB1 TRDC ANKRD62P1 SULT1A2 RP11-454P7.3 AC055876.1 ZFTA RP11-433C9.3 OR7E12P RP11-497H16.7 AC004381.8 RP1-172N19.1 RP11-586K12.13 RP11-481L19.3 RP11-65B7.2 RP13-33H18.1 RP11-403P17.5 XX-FW81066F1.2 GLUD1P6 AC093063.2 RPL23AP51 RAB40AL DEFB131A
RP11-192I24.1 RP11-100G15.10 RP11-343C2.7 ALPI CD99P1 SAA2-SAA4 SIGLEC17P AC025263.3 PARP4P3 STRIP1 PPP1R2P1 REG3A BPIFB9P RP11-402G3.5 RP5-937E21.8 FAM238A RP11-15B24.3 SIGLEC22P LGALS17A LDC1P CHMP4A CTD-2313N18.7 CAPN3 PFN1P3 CSPG4P11
GOLGA8O RP11-605P22.1 CSH1 RP11-697N18.3 CCDC33 RP11-536C10.20 PGA5 CICP4 RP11-506K19.1 RP11-382B18.5 DRICH1 RP11-123K3.4 LILRA4 PIK3R6 RP11-1221G12.2 CYP4A26P DEFB109B CYP2G1P POM121L9P HMGN2P20 RAB28P5 ZCCHC12 CSH2 SPNS1 AC073464.11
CDRT15 FAM74A3 CLDN34 BMS1P21 EEF1DP2 GOLGA2P2Y RP13-228J13.10 ENPP7P4 RP11-551L14.8 RP11-215A19.2 RBMY2BP HLA-J ENPP7P1 AC007228.8 CTD-2285G11.1 CCDC175 RP11-795F19.5 RP11-206L10.8 ENPP7P7 CYP4F25P SMIM2 RP11-474N8.9 MOXD2P C5orf67 GOLGA8M
RP11-157L3.6 KLF17P2 CTD-2575K13.6 AP005242.1 RP11-1223D19.1 KRT18P4 TMEM247 CSPG4P13 RP11-23J9.6 KRT89P GRIFIN RP11-330M2.4 CHST4 BMS1P7 FAM90A2P GS1-124K5.8 DEFB109D OR8T1P ANTXRLP1 OR5E1P RP11-182J1.14 ENDOU MRPL35P3 RP11-407P15.1 RP11-77K12.5
OR6E1P RP11-193F5.4 SPDYE18 RP11-508N22.9 PKD1L3 MBL1P ENPP7P3 CTD-2649C14.1 RP11-763B22.3 SIGLEC12 AL365273.1 PTMAP3 WHR1B MS4A15 GS1-259H13.13 CTD-2547E10.6 LMO7DN PYY2 IL21 RP11-64D22.5 NR2E3 RP11-69H7.2 ODAD1 MT1A RP11-727A23.8
LINC00674 SIGLEC14 HOXB4 AP002884.2 FAM187B2P RFPL1 TRGV1 CYP4F29P BCRP7 RP11-369J21.13 RP11-141C7.5 KRT8P47 RP11-81A22.5 RP11-342A23.1 RP13-210D15.4 RP11-536C10.12 UBE2Q2P1 OR5BT1P ATXN3L TUBA8 GPR79P BMS1P3 NINJ2 PPP1R2P4 OR2A1
RP11-50E11.2 ZCCHC18 FIGNL2 RP11-885B4.2 NRN1L FDPSP7 UBE2Q2P6 AC023908.1 RP11-98L5.5 ADGRG3 CR848007.2 UBE2Q2P11 AC244489.1 RP11-73B2.6 RP11-404P21.9 NME2P1 ANKFN1 PPP2R2D ZNF705A KIZ TRGV5 RP11-236F9.2 ULK4P1 TSSK1B UBE2Q2P16
